regulation of phosphoprotein phosphatase activity
Homo sapiens, Harmonizome dataset GO Biological Process Annotations 2023

Any process that modulates the frequency, rate or extent of phosphoprotein phosphatase activity, the catalysis of the hydrolysis of phosphate from a phosphoprotein. (Gene Ontology, GO_0043666)

Link: http://amigo.geneontology.org/amigo/term/GO_0043666
Set type: biological process
Association: gene-biological process associations from curated gene annotations
Measurement: association by literature curation

Genes (38):
- AGTR2 (angiotensin II receptor type 2)
- BOD1 (biorientation of chromosomes in cell division 1)
- CALM1 (calmodulin 1)
- CALM2 (calmodulin 2)
- CALM3 (calmodulin 3)
- CD300A (CD300a molecule)
- CRY2 (cryptochrome circadian regulator 2)
- CSNK2B (casein kinase 2 beta)
- FKBP1A (FKBP prolyl isomerase 1A)
- FKBP1B (FKBP prolyl isomerase 1B)
- GNA12 (G protein subunit alpha 12)
- GSK3B (glycogen synthase kinase 3 beta)
- HSP90AB1 (heat shock protein 90 alpha family class B member 1)
- HSP90B1 (heat shock protein 90 beta family member 1)
- HTT (huntingtin)
- ITGA1 (integrin subunit alpha 1)
- MAGI2 (membrane associated guanylate kinase, WW and PDZ domain containing 2)
- MASTL (microtubule associated serine/threonine kinase like)
- MTOR (mechanistic target of rapamycin kinase)
- NUAK1 (NUAK family kinase 1)
- PDGFRB (platelet derived growth factor receptor beta)
- PPP1R11 (protein phosphatase 1 regulatory inhibitor subunit 11)
- PPP1R12A (protein phosphatase 1 regulatory subunit 12A)
- PPP1R15A (protein phosphatase 1 regulatory subunit 15A)
- PPP1R15B (protein phosphatase 1 regulatory subunit 15B)
- PPP1R1B (protein phosphatase 1 regulatory inhibitor subunit 1B)
- PPP1R2 (protein phosphatase 1 regulatory inhibitor subunit 2)
- PPP1R2B (PPP1R2 family member B)
- PPP1R2C (PPP1R2 family member C)
- PPP1R2P1 (protein phosphatase 1 regulatory inhibitor subunit 2 pseudogene 1)
- PPP4R4 (protein phosphatase 4 regulatory subunit 4)
- PPP6R1 (protein phosphatase 6 regulatory subunit 1)
- PPP6R2 (protein phosphatase 6 regulatory subunit 2)
- PPP6R3 (protein phosphatase 6 regulatory subunit 3)
- PTPA (protein phosphatase 2 phosphatase activator)
- STYXL1 (serine/threonine/tyrosine interacting like 1)
- TIPRL (TOR signaling pathway regulator)
- TSC1 (TSC complex subunit 1)
